Organism: Homo sapiens
Source: Harmonizome dataset GWASdb SNP-Phenotype Associations
Set type: phenotype
Association: gene-phenotype associations by manual GWAS curation
Measurement: genetic association by data aggregation from genome-wide association and other genetic association studies

Genes (14):
MICB PLCE1 RBFOX1 CCHCR1 COL9A3 CPEB4 PIGN GRK6 AKAP1 GABRB1 DBN1 GPM6A STK24 TCF7L1

Set: hypovolemia
An decrease in the amount of intravascular fluid, particularly in the volume of the circulating blood. (Human Phenotype Ontology, HP_0011106)
Link: http://jjwanglab.org/gwasdb/gwasdb2/gwasdb2/go_trait/HP:0011106
